MP:0006386 absent somites
Mus musculus, Enrichr library MGI Mammalian Phenotype 2017

Set type: genes associated with a phenotype

Genes (34):
- Dnmt1 (DNA methyltransferase 1)
- Cubn (cubilin)
- Chrd (chordin)
- Rbm3 (RNA binding motif (RNP1, RRM) protein 3)
- Kat2a (K(lysine) acetyltransferase 2A)
- Mesp2 (mesoderm posterior 2)
- Ptk2 (PTK2 protein tyrosine kinase 2)
- Map4k4 (mitogen-activated protein kinase kinase kinase kinase 4)
- Poglut1 (protein O-glucosyltransferase 1)
- Afdn (afadin, adherens junction formation factor)
- Nodal (nodal growth differentiation factor)
- Hsd17b12 (hydroxysteroid (17-beta) dehydrogenase 12)
- Palb2 (partner and localizer of BRCA2)
- Daxx (Fas death domain-associated protein)
- Fgfr1 (fibroblast growth factor receptor 1)
- Fgf8 (fibroblast growth factor 8)
- Ddx11 (DEAD/H box helicase 11)
- Lefty2 (left-right determination factor 2)
- T (brachyury, T-box transcription factor T)
- Mthfd1 (methylenetetrahydrofolate dehydrogenase (NADP+ dependent), methenyltetrahydrofolate cyclohydrolase, formyltetrahydrofolate synthase)
- Tcf7l1 (transcription factor 7 like 1 (T cell specific, HMG box))
- Mesp1 (mesoderm posterior 1)
- Plk4 (polo like kinase 4)
- Qki (quaking, KH domain containing RNA binding)
- Mdm4 (MDM4 regulator of p53)
- Epb41l5 (erythrocyte membrane protein band 4.1 like 5)
- Scx (scleraxis scleraxis bHLH transcription factor)
- Prkci (protein kinase C, iota)
- Cripto (cripto, EGF-CFC family member)
- Dhx30 (DExH-box helicase 30)
- Pdpk1 (3-phosphoinositide dependent protein kinase 1)
- Rac1 (Rac family small GTPase 1)
- Dctn1 (dynactin 1)
- Amn (amnionless)
